Organism: Xenopus tropicalis
Source: Gene Ontology annotations
Aspect: biological process
Evidence codes: IBA biological aspect of ancestor

Genes annotated directly (2):
- ush1c (USH1 protein network component harmonin): involved in, IBA
- ift88 (intraflagellar transport 88): involved in, IBA

Further genes annotated to more specific terms (2):
- pdzd7 (PDZ domain containing 7)
- whrn (whirlin)

GO term: inner ear receptor cell stereocilium organization
A process that is carried out at the cellular level which results in the assembly, arrangement of constituent parts, or disassembly of a stereocilium. A stereocilium is an actin-based protrusion from the apical surface of inner ear receptor cells.
Identifier: GO:0060122
Synonyms: inner ear hair cell receptor stereocilium organization; inner ear receptor stereocilium organisation
Parent terms: is a neuron projection development; part of inner ear receptor cell development
Child terms with annotated genes: auditory receptor cell stereocilium organization (2)
